LRRC36 (Homo sapiens): relations recorded in curated interaction databases

LRRC36 interacts with CNDP2 (IntAct/BioGRID) [PMID 28514442, 33961781]; GOLGA3 (IntAct/BioGRID) [PMID 28514442]; H1-1 (IntAct/BioGRID) [PMID 30021884]; HSPA8 (BioGRID) [PMID 33961781]; HSPA9 (IntAct/BioGRID) [PMID 28514442]; ISCA1 (IntAct/BioGRID) [PMID 28514442, 33961781]; SNX27 (IntAct/BioGRID) [PMID 28514442, 33961781]; SUCLA2 (IntAct/BioGRID) [PMID 30021884]; SUFU (IntAct/BioGRID) [PMID 28514442, 33961781]; SUGT1 (BioGRID) [PMID 33961781]; TBL1X (IntAct/BioGRID) [PMID 28514442, 33961781]; TEX11 (IntAct/BioGRID) [PMID 32296183]; ZNF548 (BioGRID) [PMID 33961781].